Organism: Xenopus tropicalis
Source: Alliance of Genome Resources disease annotations
Evidence codes: IEA electronic annotation

Associated genes (10):
- cbl (Cbl proto-oncogene, E3 ubiquitin protein ligase): implicated via orthology, IEA based on CBL (Hsa)
- cd36 (CD36 molecule (CD36 blood group)): marker via orthology, IEA based on CD36 (Hsa)
- cd36l (CD36 molecule (thrombospondin receptor)-like): marker via orthology, IEA based on CD36 (Hsa)
- etv6 (ETS variant transcription factor 6): implicated via orthology, IEA based on ETV6 (Hsa)
- f3 (coagulation factor III (thromboplastin, tissue factor)): marker via orthology, IEA based on F3 (Hsa)
- fgfr1 (fibroblast growth factor receptor 1): implicated via orthology, IEA based on FGFR1 (Hsa)
- gfi1b (growth factor independent 1B transcription repressor): marker via orthology, IEA based on GFI1B (Hsa)
- gpx1 (glutathione peroxidase 1): implicated via orthology, IEA based on GPX1 (Hsa)
- jak2 (Janus kinase 2 (a protein tyrosine kinase)): implicated via orthology, IEA based on JAK2 (Hsa)
- mthfr (methylenetetrahydrofolate reductase (NAD(P)H)): implicated via orthology, IEA based on MTHFR (Hsa)

Further genes annotated to more specific terms (196):
e2f1, notch2, tp53, fgg, xrcc1, bcr, LOC100487846, ercc1, ddx41, fas, LOC101731511, LOC116410450, epor, cdc42, xpo5.2, stat5b, ptpn11b, cyp1a1, hes1, mhc1-uba13.3, LOC100494460, gfi1, azgp1 (provisional), mhc1-uaa, mhc1-uba13,
irf8, mhc1-uba5, mhc1-uba13.4, LOC100497496, mhc1-uba7.3, cpb2, gab2, LOC100497957, fto, dsg2, LOC100494132, dnmt1, XB5769266, pknox1, xpo5, vegfa, calr, myb, cfhr5, LOC100490385, pon2, mhc1-uda, mhc1-uba16.2, il10, vegfb,
ccnd1, mhc1-uba7.4, ctla4, mhc1-uba7.6, mhc1-uba1.2, ercc2, dido1, LOC100486059, csf3r, abcg2, smad4, cd86, sod2, rbp1, xrcc4, exosc2, ptpn11, fcgr1, LOC100494106, mr1l, fcrla, crkl, cdkn1b, abl1, alb,
cyp3a5, tcn2, b2m, mhc2-dab, mhc1-uba4, myc, il4r, tnfrsf10b, meis2, mhc1-uba15, cd40, LOC100490728, mtr, LOC116406858, mhc1-uba12, ncstn, ncor2, met, LOC101730710, gsr, mhc1-uba6, maf, LOC100494743, flt3, LOC116406860,
tgfb1, cbx7, casp6, LOC100494903, srsf1, kmt2a, pknox2, agt, dnmt3a, mhc1-uba16.3, robo1, abcc2, nras, svep1l, prtn3, vwf, thpo, ephx1, eng, hmox1, sh2b3, tert, kras, meis1, XB5960289,
xrcc3, ezh2, nqo1, sparc, ranbp2, mhc1-uba14, mhc1-uba7.2, LOC105946059, il1b, gstm1, mhc1-uca, gstt1, fcrlb, mdm2, gata1, mpl, cdkn2b, nono, cfh, jak3, mhc1-uba7.5, fgfr3, ccn1, LOC100487054, ccnd2,
kdm6a, LOC105948365, vcam1, bcl2l10, apoe, mhc1-uba13.2, nfkbia, cd40lg, asxl1, bcl2l1, faslg, mhc1-uba16, akap12, sipa1, chordc1, LOC100495359, akt1, lig4, meis3, cyp3a4.2, pecam1, xrcc5, xdh, cyp3a4, gpx3,
ptpn6, LOC100495518, LOC105946938, nox1, pdgfrb, nf1, mtrr, irf4, igf2r, mhc2-daa, usp15, tnf, dis3, tnfrsf17, ace, arhgap26, tyms, tet2, LOC100486598, hk1, mhc1-uba2.2

Disease: myeloid neoplasm
A bone marrow cancer that is formed of any one of the bone marrow cells belonging to the granulocytic (neutrophil, eosinophil, basophil), monocytic/macrophage, erythroid, megakaryocytic and mast cell lineages.
Identifier: DOID:0070004
Synonyms: myeloid malignancy; myeloid tumor; myeloproliferative disorder; myeloproliferative disorders
Parent terms: is a bone marrow cancer
Child terms with annotated genes: chronic neutrophilic leukemia (1); erythroleukemia (1); myeloproliferative neoplasm (50); thrombocytosis (15); myelofibrosis (42); myelodysplastic/myeloproliferative neoplasm (19); chronic myeloid leukemia (73); Leukemoid Reaction (1); multiple myeloma (126)
